thromboxane A2 receptor activity
Bos taurus, Gene Ontology annotations

Combining with thromboxane A2 (TXA(2)) and transmitting the signal across the membrane to activate an associated G-protein.

Identifier: GO:0004961
Synonyms: TXA(2) receptor activity; TXA2 receptor activity
Parent terms: is a thromboxane receptor activity
Aspect: molecular function
Evidence codes: IBA biological aspect of ancestor

Genes annotated directly (1):
- TBXA2R (thromboxane A2 receptor): enables, IBA
